# alms1

Organism: Homo sapiens
Source: Harmonizome dataset GeneRIF Biological Term Annotations
Set type: biological term
Association: gene-biological term associations from literature-supported statements describing functions of genes
Measurement: association by literature curation

Alstrom syndrome protein 1. This gene encodes a protein containing a large tandem-repeat domain as well as additional low complexity regions. The encoded protein functions in microtubule organization, particularly in the formation and maintanance of cilia. Mutations in this gene cause Alstrom syndrome. There is a pseudogene for this gene located adjacent in the same region of chromosome 2. Alternative splice variants have been described but their full length nature has not been determined. [provided by RefSeq, Apr 2014] (NCBI Entrez Gene Database, 7840)

Genes (10):
ALMS1, C10orf90, CEP295, CNGA3, IQCB1, MYO7A, OFD1, RFX1, RFX2, SP1
